# Srebf2 (sterol regulatory element binding factor 2)

Organism: Mus musculus
Source: TFLink, small- and large-scale evidence

Targets (12):
Acss2, Cdkn1a, Cyp3a11, Fabp6, Hmgcr, Hmgcs1, Hmox1, Hnf4a, Mvk, Npc1, Pcsk9, Srd5a2
